Organism: Homo sapiens
Source: ChEA3 tissue library, lung
Content: genes co-expressed with the factor in samples of this tissue

Co-expressed genes (300):
IGHVIII-38-1, RP11-167P23.4, PAGE5, RP11-21I4.3, GTF2IP6, CTBP2P1, BAGE5, RP11-754I20.1, ZNF733P, AF186192.5, CU104787.1, NXF2, COX7B2, RP11-589M2.1, HOMER2P1, RP11-263F14.3, OR8A1, MAEL, SLC25A15P4, RP11-1E11.1, RNF17, PCDHA3, MOCS1P1, FMR1NB, CNN2P2,
IGHV7-40, GAGE13, IGHVIII-44, HNRNPDLP4, RP11-715L17.1, HTR2C, AC018696.1, PCDHA2, GBA3, PCDHB15, SHBG, DUSP5P1, OR6L1P, AACSP1, CSH2, OR8Q1P, DHRS2, MAGEA8, RAC1P9, PANX3, PCDHB6, EIF4A1P12, IGHVII-43-1D, RP11-344E13.1, ZNF734P,
TCAM1P, NXF2B, IGHVII-46-1, GOLGA6L16P, GTF2IP8, RP11-88I21.1, SNX18P24, AC027612.4, GOLGA6L11P, FOXRED2, MAGEA12, OR56A1, RP11-341D18.5, DSCR8, CCNB3, RTP2, GGT4P, SMC1B, RP11-72M10.4, AC009237.11, MEIOB, TAL2, IFITM10, CSAG1, AC009237.2,
IGHVIII-47-1, RNF212, AC007325.4, SYCE1, CNTNAP4, ATP8B3, LLNLF-191C12.1, PCDHA1, CRABP2, CTD-3030D20.1, VN2R19P, TUFMP1, SREBF1, OR56A3, RP11-20I20.1, USP24P1, MBTPS1, VN1R85P, ABCA2, RP11-676B18.2, RP11-78F17.3, MAGEA2, CPE, TPT1P13, RP11-295K3.1,
FTCD, PCDHGA2, PGAM1P7, DHX15, SPMIP9, IGHVII-44-2, LETM1P2, RP11-1281K21.3, OR51B4, MTCO2P32, AL662852.1, AL929561.1, BX248413.1, CR388407.1, CR547123.1, CR933783.1, OR2AF1P, ADGRA3, CYP2C60P, PHF2P2, PCDHGA11, GGT8P, PCDHA7, MAGEA3, GCGR,
CSAG2, VN1R71P, RPL12, PPFIA3, OR2H1, GAGE1, ZEB1, SNX18P23, TBC1D3C, ARL14EPL, C1QTNF9B, AC006115.6, NKX3-2, RPL7A, RP11-167P23.2, RP11-341D18.2, PWWP3B, OR2B4P, AB019438.66, MAGEA2B, PCGF3, LY6K, RP11-328P23.2, DSCR4, RP11-345K9.3,
AF277315.19, PCDHB17P, C8orf33, CHCHD3P1, DHX40, RASGEF1C, GAPDHP26, ATP5ME, GOLM1, FBXO36P1, PCDHGA12, SPATA31C2, SH3BP2, MAN1B1, OR2U2P, AC013410.2, RP13-60P5.2, RP11-288C17.1, TACC3, HTT, MRPL48P1, CKB, AC126544.4, APOOP2, CCAR2,
RP11-746M1.2, PRKCA, PHF19, RP11-19P22.10, OR13Z2P, CST9LP2, BMP1, TPTE, MAGEA6, RP3-344J20.3, SLC16A3, MKRN3, CSNK1D, AHRR, GRIN1, RP11-12A20.13, CACNA1H, RP11-15E1.6, WDR45B, GCNT1, ANKRD30BP3, PSMD5, RPL30, TMEM129, SYNGR3,
XPO7, AC007562.1, EFNB3, STAG3, SUPT16H, SYCP2, XXBAC-BPG248L24.10, ZSCAN1, CTD-3018O17.5, RPL37P3, PDP1, IGHV3-42, AC109829.1, CTBP2P7, NPBWR1, RAI1, MAEA, RP11-703P11.1, CTBP1, MAP7D2, RP11-440D17.5, SAP25, LTBP3, RPL9, FGFRL1,
AC090945.1, PTPA, DDOST, MTSS2, FASN, ZNF572, RPS12P24, XAGE3, CBX6, COG4, CSAG4, RP11-337C18.4, HDGF, PCDHB8, RNASEH1P1, RP11-271K11.1, CEACAMP5, RP11-410L14.1, MED22, RP11-407P15.2, AC009237.8, PRMT5, COPS2, RP13-254B10.1, SYT1,
OR13Z1P, RP13-685P2.7, RP11-458I7.1, NUP188, OR7L1P, SF3B2, MAGEB6B, LINC00431, DCAF7, ASPNAT, HPDL, CPSF1, MTA1, UBQLN4, TBC1D3D, GANAB, RARG, CSAG3, IMPDH2, RP11-678B3.1, INF2, NKX1-2, HERC5, RP11-297K7.1, RFC1,
RP11-288C17.3, ADAM15, CTD-2228K2.1, ZNF727, MRPS36P5, RAC3, RP1-73A14.2, AC008746.5, OR2J3, PAICS, EIF3E, NOB1, RCC2, USP32P2, DDX60, ZNF395, ZCCHC14, BAGE2, NELFB, CHD4, EIF3H, ZNF29P, SLC5A4, KLHL36, OR2AD1P

Transcription factor: FOXR2 (forkhead box R2)
